HP_ELEVATED_CIRCULATING_CREATINE_KINASE_ACTIVITY
Homo sapiens, MSigDB 2026.2.Hs, Human Phenotype Ontology

Elevated circulating creatine kinase activity. The activity of creatine kinase in the blood circulation is above the upper limit of normal. []

Exact source: HP:0003236

Members (330):
PRUNE1, MYH14, PLEC, UBA1, MPDU1, MIEF2, COL6A1, DOK7, COX20, TAMM41, MT-CO3, ERGIC1, PEX6, HINT1, RBCK1, ADRA2A, DPM3, GUK1, DNA2, GFPT1, LRP12, SCN4A, SQOR, ELN, TMEM165,
TOR1AIP1, MLIP, BIN1, COL6A2, ISCU, TRMU, C1QBP, KCNJ18, DMGDH, TRPV4, DYSF, VAC14, CAVIN1, CRPPA, MPZ, HADH, DNAJB6, PLA2G6, DPAGT1, FILIP1, GABRA3, FLVCR1, TOP3A, COX18, RYR1,
PIEZO2, MB, APTX, METTL27, DGUOK, TWNK, CAV3, NEB, DUX4L1, CD40LG, AR, STX1A, TK2, TRAPPC11, UQCRFS1, SLC25A20, ACADVL, USB1, ACTA1, XK, INPP5K, ACAD9, SGCG, AIFM1, CNBP,
MT-TL1, MT-TE, TSFM, AP5Z1, SMCHD1, PHKA1, HHAT, CASQ1, SIL1, MYPN, RFC4, TBCD, TUBA4A, EPG5, SVIL, MVK, DPM1, RTN2, PHKA2, RRM1, HSPB8, PGAM2, LIPE, B4GALT1, MSTO1,
MT-TL2, GMPPB, POPDC1, LIMS2, SGCA, KCNE3, RILPL1, INF2, POPDC3, AMPD1, TMEM43, SETX, TRIM63, FDX2, AMPD3, PACSIN3, TPM3, COA7, VCP, TRIM32, DMD, POGLUT1, GATC, MYF6, GAA,
HNRNPDL, BICD2, TBCK, CHKB, COQ2, TMTC3, ALG14, HNRNPA2B1, CPT1A, AHCY, FKRP, LDHA, SUCLA2, HSPG2, POLRMT, SYNJ1, COG7, CPT2, ATP5F1D, MICU1, SLC22A5, MFN2, TCAP, PFKM, FKBP14,
PLXNA1, HNRNPA1, SLC25A42, DNAJC30, DES, GATB, SLC39A14, FLAD1, SLC25A4, HEXB, POMGNT2, GTF2IRD1, VMA12, VMA21, ALG2, LMNA, B3GALNT2, PITRM1, PYGM, PHKG2, B4GAT1, TFG, LAMA1, NOTCH2NLC, ARHGAP19,
ITGA7, VPS37D, GTF2I, COL25A1, ANXA11, COG6, NSUN2, GNE, TNNT1, DPM2, PET100, DST, COL9A3, RFC2, GGPS1, SPTAN1, SYNE2, TIA1, POLG2, SNUPN, PDK3, FKTN, PANK2, PIGY, C19orf12,
LPIN1, FHL1, TRIP4, ITGB4, CA2, PYROXD1, HMGCS1, ACADM, SYNE1, YME1L1, JAG2, TMEM270, VAPB, EIF4H, ATP2A2, TPM2, HADHB, POMK, FKBP6, VMA22, DNAJB4, ORAI1, MT-TS1, CLIP2, QRICH1,
EMD, FRG1, GTF2IRD2, TBL2, GIPC1, AGL, KCNA1, COX16, MPV17, SGCD, DHX16, ISCA1, SCYL2, POLG, SLC16A1, MYMK, MYOT, STIM1, NFS1, COL12A1, LIMK1, DTNA, TIMM22, SUOX, NARS2,
CRYAB, MYL2, KY, RNASEH1, MEGF10, CHCHD10, PSMB9, POMGNT1, ENO3, DNM2, NEFH, OBSCN, GYG1, SQSTM1, GOSR2, LAMA2, DAG1, LMOD3, PGM1, KBTBD13, ALDOA, PNPLA2, BAG3, BAZ1B, MATR3,
PHKB, CAPN3, ASAH1, COL4A1, NEFL, FLNC, COL6A3, LARGE1, ADK, MYH7, CACNA1S, HMGCR, NCF1, BUD23, GOLGA2, OCRL, FBXO22, SGCB, RRM2B, CFL2, COQ4, PABPN1, LTBP4, MT-CO1, ADSS1,
NAXD, DUX4, AMACR, KLHL41, TANGO2, OTUD5, PHKG1, TRAPPC2L, FAM111B, POMT1, LDB3, VRK1, MTMR14, LAMP2, ACTN2, MT-TN, PLIN4, ABCD3, TTN, ANO5, DNMT3B, COG8, QRSL1, HADHA, DPYS,
PLEKHG5, POMT2, VPS13A, MGME1, PIK3R5
